Organism: Homo sapiens
Source: miEAA, miRBase Seed family mature

microRNAs (1):
- hsa-miR-3978

microRNA set: UGGAAAG
